# PMC3012117-pone.0015793.s008.xls-Sheet1-Table S3 The List Of TFE3 Regulated Genes With MiTF TFE Binding Sequence In Their Promoters TFE3

Organism: Homo sapiens
Source: Enrichr library Rummagene transcription factors
Set type: gene sets mined from supplementary tables of open-access papers
Resource: https://rummagene.com/

Genes (45):
- ACP5 (acid phosphatase 5, tartrate resistant)
- AGGF1 (angiogenic factor with G-patch and FHA domains 1)
- AMDHD2 (amidohydrolase domain containing 2)
- ANK2 (ankyrin 2)
- ANXA9 (annexin A9)
- ARHGAP12 (Rho GTPase activating protein 12)
- ASAH1 (N-acylsphingosine amidohydrolase 1)
- CAPN3 (calpain 3)
- CCDC125 (coiled-coil domain containing 125)
- CERT1 (ceramide transporter 1)
- CHN2 (chimerin 2)
- CPEB1 (cytoplasmic polyadenylation element binding protein 1)
- CPVL (carboxypeptidase vitellogenic like)
- CTH (cystathionine gamma-lyase)
- DTNA (dystrobrevin alpha)
- EPAS1 (endothelial PAS domain protein 1)
- EPB41 (erythrocyte membrane protein band 4.1)
- ESRRG (estrogen related receptor gamma)
- FBXO32 (F-box protein 32)
- FNIP2 (folliculin interacting protein 2)
- GK5 (glycerol kinase 5)
- GLMP (glycosylated lysosomal membrane protein)
- GPNMB (glycoprotein nmb)
- GPR137B (G protein-coupled receptor 137B)
- HRK (harakiri, BCL2 interacting protein)
- IL17RD (interleukin 17 receptor D)
- MAP9 (microtubule associated protein 9)
- MEGF10 (multiple EGF like domains 10)
- MLPH (melanophilin)
- MVP (major vault protein)
- MYLK3 (myosin light chain kinase 3)
- MYO6 (myosin VI)
- PARP11 (poly(ADP-ribose) polymerase family member 11)
- PEX11A (peroxisomal biogenesis factor 11 alpha)
- POLR1B (RNA polymerase I subunit B)
- PPM1H (protein phosphatase, Mg2+/Mn2+ dependent 1H)
- RNLS (renalase, FAD dependent amine oxidase)
- SLC38A6 (solute carrier family 38 member 6)
- STK33 (serine/threonine kinase 33)
- SULT1C2 (sulfotransferase family 1C member 2)
- TMEM255A (transmembrane protein 255A)
- WASL (WASP like actin nucleation promoting factor)
- WDR19 (WD repeat domain 19)
- WDR41 (WD repeat domain 41)
- ZNF569 (zinc finger protein 569)

Study: PMC3012117
